Disease: spondylometaphyseal dysplasia
Species: Caenorhabditis elegans
Database: Alliance of Genome Resources disease annotations
Description: An osteochondrodysplasia characterized by platyspondyly (flattened vertebrae) and marked hip and knee metaphyseal lesions.
Identifier: DOID:0112295
Synonyms: SMD; spondylometaphyseal dysplasia (Smd); spondylometaphyseal dysplasias
Parent terms: is a osteochondrodysplasia
Child terms with annotated genes: spondylometaphyseal dysplasia Kozlowski type (2); spondylometaphyseal dysplasia corner fracture type (1); spondylometaphyseal dysplasia Sedaghatian type (4); axial spondylometaphyseal dysplasia (1); spondylometaphyseal dysplasia with cone-rod dystrophy (2); spondylometaphyseal dysplasia Megarbane-Dagher-Melike type (1)
Evidence codes: IEA electronic annotation

Associated genes (2):
- egl-4 (cGMP-dependent protein kinase;cGMP-dependent protein kinase egl-4): implicated via orthology, IEA based on PRKG2 (Hsa)
- F02E9.7 (Tartrate-resistant acid phosphatase type 5): implicated via orthology, IEA based on ACP5 (Hsa)

Further genes annotated to more specific terms (11):
F09G8.5, ocr-4, gpx-6, F45G2.8, let-805, gpx-7, gpx-1, gpx-2, Y18H1A.11, pcyt-1, osm-9
